# avascular necrosis of the capital femoral epiphysis

Organism: Homo sapiens
Source: Harmonizome dataset HPO Gene-Disease Associations
Set type: phenotype
Association: gene-phenotype associations by mapping disease genes to disease phenotypes
Measurement: association by data aggregation

Avascular necrosis of the proximal epiphysis of the femur occurring in growing children and caused by an interruption of the blood supply to the head of the femur close to the hip joint. The necrosis is characteristically associated with flattening of the femoral head, for which reason the term coxa plana has been used to refer to this feature in the medical literature. (Human Phenotype Ontology, HP_0005743)

Genes (4):
COL2A1, COMP, CREBBP, TRPS1

Link: http://compbio.charite.de/hpoweb/showterm?id=HP:0005743
